microRNA set: negative regulation of synaptic vesicle exocytosis
Species: Homo sapiens
Database: miEAA, miRPathDB GO Biological process mature

microRNAs (1):
- hsa-miR-101-3p
